# negative regulation of serine-type endopeptidase activity (GO:1900004)

Organism: Mus musculus
Source: miEAA, GO Annotations indirect mature

microRNAs (8):
- mmu-miR-3057-3p
- mmu-miR-3082-5p
- mmu-miR-466f-3p
- mmu-miR-466q
- mmu-miR-467f
- mmu-miR-669c-3p
- mmu-miR-743a-3p
- mmu-miR-743b-3p
